Regulator (lncRNA or gene): AK094457
Species: Homo sapiens
Database: LncTarD

Negatively regulated targets (3):
- NOS3 (nitric oxide synthase 3): Hypertension, cell injury(+); PMID 32027625
- ET-1: Hypertension, cell injury(+); PMID 32027625
- p-eNOS: Hypertension, cell injury(+); PMID 32027625
